Gene list: GMEB2
Species: Homo sapiens
Database: Harmonizome dataset Pathway Commons Protein-Protein Interactions
Description: glucocorticoid modulatory element binding protein 2. This gene is a member of KDWK gene family. The product of this gene associates with GMEB1 protein, and the complex is essential for parvovirus DNA replication. Study of rat homolog implicates the role of this gene in modulation of transactivation by the glucocorticoid receptor bound to glucocorticoid response elements. This gene appears to use multiple polyadenylation sites. [provided by RefSeq, Jul 2008] (NCBI Entrez Gene Database, 26205)
Link: http://www.ncbi.nlm.nih.gov/gene/26205
Set type: interacting protein
Association: protein-protein associations from low-throughput or high-throughput protein-protein interaction data
Measurement: association by data aggregation

Genes (7):
ATXN1, CBFA2T3, ATXN1L, NRF1, GMEB1, UBE2I, CREBBP
